arginine biosynthetic process via ornithine
Mus musculus, miEAA, miRPathDB GO Biological process mature

microRNAs (1):
mmu-miR-653-5p
